# TBKBP1

Organism: Homo sapiens
Source: miEAA, NPInter mature

microRNAs (30):
hsa-miR-103a-2-5p, hsa-miR-107, hsa-miR-1179, hsa-miR-1207-3p, hsa-miR-122-3p, hsa-miR-1237-3p, hsa-miR-1247-5p, hsa-miR-184, hsa-miR-196a-3p, hsa-miR-202-3p, hsa-miR-27a-3p, hsa-miR-27b-3p, hsa-miR-3125, hsa-miR-3174, hsa-miR-3179, hsa-miR-3202, hsa-miR-363-3p, hsa-miR-4259, hsa-miR-4310, hsa-miR-4458, hsa-miR-4500, hsa-miR-513b-5p, hsa-miR-520a-3p, hsa-miR-520g-3p, hsa-miR-520h,
hsa-miR-574-3p, hsa-miR-575, hsa-miR-608, hsa-miR-637, hsa-miR-98-5p
